acyltransferase activity
Xenopus tropicalis, Gene Ontology annotations

Catalysis of the transfer of an acyl group from one compound (donor) to another (acceptor).

Identifier: GO:0016746
Synonyms: transferase activity, transferring acyl groups
Parent terms: is a transferase activity
Child terms with annotated genes: acyltransferase activity, transferring groups other than amino-acyl groups (203); aminoacyltransferase activity (362); acyltransferase activity, acyl groups converted into alkyl on transfer (5); amino acid acyltransferase activity (7)
Aspect: molecular function
Further genes annotated only to more specific terms: 510
Evidence codes: IBA biological aspect of ancestor; IEA electronic annotation

Genes annotated directly (3):
- LOC101732347 (membrane-bound O-acyltransferase domain-containing protein 2-like): enables, IBA
- mboat1 (membrane bound O-acyltransferase domain containing 1): enables, IBA
- mboat2 (membrane bound O-acyltransferase domain containing 2): enables, IBA

Genes annotated directly: enables, IEA (60):
acaa1, acaa2, acat1, acat2, agpat1, agpat2, agpat3, agpat4, chat, cpt1a, cpt1al, cpt1b, cpt2, crat, crata, crot, dbt, dlat, dlst, dnz1, fasn, gnpat, gpam, gpat2, gpat3,
gpat4, hadhb, hmgcs1, LOC100492865, LOC100494829, LOC100498452, lpcat1, lpcat2, lpcat4, oxsm, pdhx, pigw, tafazzin, tmem68, zdhhc1, zdhhc12, zdhhc13, zdhhc14, zdhhc15, zdhhc15bl, zdhhc16, zdhhc17, zdhhc2, zdhhc20, zdhhc21,
zdhhc22, zdhhc23, zdhhc24, zdhhc3, zdhhc4, zdhhc5, zdhhc6, zdhhc7, zdhhc8, zdhhc9

Genes annotated directly: enables, IEA; IBA (4):
agpat5, lclat1, lpgat1, scp2
